Organism: Homo sapiens
Source: Enrichr library ProteomicsDB 2020
Set type: proteins with high abundance in a cell line or tissue by mass spectrometry
Resource: https://www.proteomicsdb.org/

Genes (458):
IGKC, BNIP1, HP1BP3, USP40, NMT1, AVL9, ISG20, SURF6, DOCK2, SREBF2, DMAP1, USP13, DEPDC5, UNC119, NEK6, AGK, EIF2B3, SENP6, EMC10, SMARCA2, TRAPPC1, GOPC, CHMP4A, OFD1, FAAP100,
MYCBP, GNG7, LIG1, NDEL1, SEMA4A, POLE3, THNSL1, SMARCE1, COG5, SAFB2, PAAF1, TSC2, NAB2, DDX19A, HLA-DMB, CCNK, TRIM22, PDSS2, PARL, TNRC18, ARHGEF7, PEX11B, SLC26A6, SRR, DNAJC30,
STK24, PLEKHF2, HLA-DRB4, MBD2, SIRAL1, TMEM160, RDX, MED15, BATF, SYNPO, KAT2A, ADPRH, PI4K2B, FBXO11, HLA-F, SIN3A, IRF8, KIF3A, CHTOP, NUP153, PWWP2A, LRRC8D, KIF5A, BCL2L13, PIK3R1,
NXF1, TRMT6, ABCF3, TPK1, GIT2, PTPN11, YTHDC1, MMAB, EPC1, TSPAN31, STARD13, ZBTB2, ZMIZ1, MSH2, PPP1R12A, SMAD2, PRKD2, NCOA2, VTI1A, HS1BP3, SEH1L, KLF16, BARD1, N4BP1, ELK1,
LIMD1, ANKLE2, PSMG1, COG4, XRCC4, SON, CSNK1E, DHTKD1, CCDC86, CTNNBL1, MRPS22, AFTPH, SPAG1, CDCA5, SLTM, HMOX1, PMS1, ERCC4, CPT2, LARP6, ATP6V1E1, TLR7, AFG3L2, NFKB2, YTHDF2,
TNFRSF13C, MRPL20, JMY, BCOR, SNX14, SAMSN1, ITGB8, SELL, FKBP15, SLC39A7, CBLL1, ARMC10, HSPA4L, NUP214, DERA, RRP1B, AKT2, CSPP1, PHF12, TMED5, FBXO6, VAV2, UTP11, ADAT1, BTLA,
LATS1, PCID2, PPM1B, KIFC1, NPAT, CASZ1, NEDD1, TNFAIP8, MANSC1, ZNF598, TMEM192, UBE3C, CTU2, CYP20A1, ABCF2, ILKAP, ZFR, TFE3, REST, ADO, SPAST, DIS3, NUP93, NFRKB, MRPL2,
SRP54, ITM2C, GBF1, HMMR, CEND1, XPO6, NOP16, GATB, CUL2, MAP2K2, MRPS6, ELMO1, MKRN2, CLIP2, USP22, DAPP1, MANBA, PPP1R10, CASP3, PLEKHO1, MDC1, MT-ND1, PPP4R2, TRERF1, RFC2,
HUWE1, PEX3, CARS2, MYSM1, NSD1, MAPK9, TIAM1, CD80, KTI12, HEATR5B, CEP55, VIPAS39, APIP, RTCB, SIPA1L3, CDC23, BIRC6, SMC3, EEFSEC, SREK1, FAM111B, RGL2, RABEP1, NOTCH1, LMTK2,
STK11, DNAJC15, RHBDD2, MTA2, TSPAN33, TBL1XR1, ZBTB33, VPS33A, RANBP10, GMPR2, ALKBH1, RBM10, DHX30, MYEF2, GOLGA3, CENPV, AQR, CRLF3, UCK2, AGL, ATG4B, RFX7, CFDP1, POU2F2, WNK1,
LZTR1, XIRP1, POLI, RRP8, WDR77, SFXN2, ZDHHC5, MMGT1, ACTR8, KDM4C, PARS2, NCAPG, RIC8A, ZNF318, PRKAG1, NCOA7, EDC3, POLR3E, AKNA, TNRC6A, TMEM126B, TRMT61A, PAM16, OXA1L, DNAJB14,
SART1, RYBP, SGTA, PIK3AP1, AP1G2, LARS1, IGHA2, KNSTRN, SRFBP1, YIPF4, EYA3, SHARPIN, CIP2A, SLAMF7, UROS, PRADC1, PIP5K1A, MLKL, HERPUD1, ATG12, CLPB, ZNF668, ADNP2, TNRC6C, PLSCR1,
POLR2D, ATP6V0C, DCP1B, PALM2AKAP2, ARFGAP2, COPS4, MYO9B, MAP4, MT-CO3, RPA2, DPP9, IKZF1, STX18, TXNL4B, PRPF4, GGA3, MAD2L1, ZC2HC1A, CLP1, QTRT1, TEX264, CAMSAP1, COMMD6, MAP3K4, OGDH,
FCER1G, TAF3, KDM6A, DACH1, CEP89, DCUN1D1, ALMS1, UNC93B1, TM9SF4, TXLNA, FCER2, IAH1, TBC1D5, IDI1, PSD4, BRIX1, LARP4B, NCK1, NGDN, POLR3D, SSBP4, THOC7, EVI5, THOC5, SIK2,
DYNC1LI1, COQ7, TBCC, PITPNB, TMUB1, TCERG1, EIF2B4, COQ6, IGF2BP3, LRBA, LYST, PTPN1, GTF2E2, IKZF3, MITD1, CD79B, SCFD1, IRF5, UNC45A, FAM114A2, CCNT1, MTMR1, PHF21A, DCAF6, ITPR2,
NUP107, LDAF1, SLC20A1, MRPL27, ARC, GYS1, GATAD2B, NOAZFP, SNRPA1, PSMG2, ERI1, FCHSD2, FRG1, PLXNA2, TDP2, STAT2, DCP2, APC, SEC23IP, HSH2D, BCLAF1, RCL1, HDGFL2, EVI2B, MOSPD2,
TPCN1, CREB1, ANKRD27, PIK3R2, UVRAG, MBD3, RAF1, TBK1, CAMKMT, SNX25, TTC21B, LIPA, ADAT2, ZFYVE26, CNOT2, SMAP1, ATAD2B, SNX29, FBXO22, AHDC1, KCTD5, NAGA, COPS3, MTX2, SPRYD4,
CD86, PSMC3, SLC7A6OS, CTDP1, ATF7IP, RFXAP, SEPTIN1, EMC4, SLAMF6, MED8, TTC1, TBX3, RTEL1, NSMCE1, POLR1B, TPR, YRDC, ABCB7, SMG9, UFL1, WDR12, ARHGAP39, CSNK1D, GTF2IRD1, ADGRE5,
BUD13, TRADD, MRE11, PITPNA, CBFA2T2, SLC1A1, PPAN, SLC35B1

Gene list: Lymphoblastoid BTO:0000773 X126.126 HM36.GM12878
